Organism: Drosophila melanogaster
Source: Gene Ontology annotations
Aspect: molecular function
Evidence codes: IBA biological aspect of ancestor; IDA direct assay; IEA electronic annotation

Genes annotated directly (1):
- dUTPase (Deoxyuridine triphosphatase): enables, IDA PMID:3025197; IEA; IBA

GO term: dUTP diphosphatase activity
Catalysis of the reaction: dUTP + H2O = dUMP + H+ + diphosphate.
Identifier: GO:0004170
Synonyms: dUTP pyrophosphatase activity
Parent terms: is a nucleoside triphosphate diphosphatase activity
